PMC3470785-NIHMS377161-supplement-3.pdf-573-ATF3 ATF3
Homo sapiens, Enrichr library Rummagene transcription factors

Study: PMC3470785
Set type: gene sets mined from supplementary tables of open-access papers
Resource: https://rummagene.com/

Genes (37):
- ABCB6 (ATP binding cassette subfamily B member 6 (LAN blood group))
- ADAM18 (ADAM metallopeptidase domain 18)
- ADCY7 (adenylate cyclase 7)
- ARRDC2 (arrestin domain containing 2)
- CDKN1C (cyclin dependent kinase inhibitor 1C)
- CFB (complement factor B)
- CFH (complement factor H)
- DNAI1 (dynein axonemal intermediate chain 1)
- E2F2 (E2F transcription factor 2)
- EEF1A2 (eukaryotic translation elongation factor 1 alpha 2)
- EFNB1 (ephrin B1)
- FLVCR2 (FLVCR choline and putative heme transporter 2)
- GBP1 (guanylate binding protein 1)
- GBP2 (guanylate binding protein 2)
- GBP3 (guanylate binding protein 3)
- GDPD1 (glycerophosphodiester phosphodiesterase domain containing 1)
- GPRASP1 (G protein-coupled receptor associated sorting protein 1)
- IL7 (interleukin 7)
- KCNH4 (potassium voltage-gated channel subfamily H member 4)
- LGR6 (leucine rich repeat containing G protein-coupled receptor 6)
- MPPED2 (metallophosphoesterase domain containing 2)
- MXD1 (MAX dimerization protein 1)
- NNAT (neuronatin)
- NUAK1 (NUAK family kinase 1)
- PCDHGB7 (protocadherin gamma subfamily B, 7)
- PES1 (pescadillo ribosomal biogenesis factor 1)
- PPME1 (protein phosphatase methylesterase 1)
- PPP1R12A (protein phosphatase 1 regulatory subunit 12A)
- RTN4 (reticulon 4)
- SLC35B1 (solute carrier family 35 member B1)
- SLC43A3 (solute carrier family 43 member 3)
- SP100 (SP100 nuclear body protein)
- TAF12 (TATA-box binding protein associated factor 12)
- THOC3 (THO complex subunit 3)
- TRIM17 (tripartite motif containing 17)
- UBFD1 (ubiquitin family domain containing 1)
- XAF1 (XIAP associated factor 1)
